glycine hydroxymethyltransferase activity
Saccharomyces cerevisiae S288C, Gene Ontology annotations

Catalysis of the reaction: (6R)-5,10-methylene-5,6,7,8-tetrahydrofolate + glycine + H2O = (6S)-5,6,7,8-tetrahydrofolate + L-serine.

Identifier: GO:0004372
Parent terms: is a hydroxymethyl-, formyl- and related transferase activity
Aspect: molecular function
Evidence codes: IBA biological aspect of ancestor; IEA electronic annotation; IMP mutant phenotype; NAS non-traceable author statement; RCA reviewed computational analysis

Genes annotated directly (2):
- SHM2 (glycine hydroxymethyltransferase SHM2): enables, IMP PMID:8132653; IMP PMID:9398220; IEA; IBA; 8 more
- SHM1 (glycine hydroxymethyltransferase SHM1): enables, IMP PMID:1100397; IEA; IBA; RCA (part of chorismate metabolic process; occurs in cytosol; has input L-serine zwitterion; has output water; has output 5,10-methylenetetrahydrofolic acid); 7 more

Complexes and other annotated entities (1):
- SESAME metabolic enzyme complex: enables, NAS PMID:26527276
